microbody
Homo sapiens, Harmonizome dataset LOCATE Predicted Protein Localization Annotations

Cytoplasmic organelles, spherical or oval in shape, that are bounded by a single membrane and contain oxidative enzymes, especially those utilizing hydrogen peroxide (H2O2). (Gene Ontology, GO_0042579)

Link: http://locate.imb.uq.edu.au/searchpages/HumanGO:0042579.shtml
Set type: cellular component
Association: protein-cellular component associations by sequence similarity to localization sequences
Measurement: association by computational motif search

Genes (2079):
IARS1, EEF1AKMT1, ARFRP1, CEP135, WWP1, UBD, ACSS2, SEC22B, UNC93B1, ERRFI1, HIPK3, OOEP, BCAS4, DENND4C, NUMA1, ZC3H14, CDK5R1, TMEM88, ANKRD42, ZNF407, LCN15, SLC27A3, LAX1, RAVER2, DAZ1,
USP28, TMEM141, FAM86B2, SERPINB6, NFE2L2, FUOM, LOC643554, NBEA, SLC71A1, ABCA2, PPP1R36, SBNO1, TTC22, RDH13, RAB28, C17orf78, MON2, DIP2A, CLEC4M, FRMD8, BOD1, EEF1DP5, DET1, SGF29, PYGM,
SRBD1, SHQ1, RALGAPA2, SLCO4C1, LINC01148, SLC9A5, TTYH2, CD72, STAMBPL1, XKR9, BMP2K, UBE3C, MAPK14, KLHL3, PCNP, ABHD14B, NOVA1, ABCA12, DYRK1A, ARMH3, PYCR2, TEX15, CDKN2AIP, CYB5D1, RCL1,
CASKIN2, WDHD1, ATP5MK, PRB4, BLVRB, MAGED4, MCMDC2, SNX6, TARM1, SACM1L, NDUFAF7, SLC25A37, SLC38A10, ANKAR, ADNP2, BTD, DCLRE1C, UIMC1, RGS11, CKAP2L, ITGB5, BPY2B, TMEM245, ANKRD13D, PEX13,
COL8A1, CUEDC2, EFCAB7, PTPA, PDE6H, NPIPB3, TTC7B, MRTO4, SSR2, COPE, URGCP, BRWD3, ALKBH3, UBE2C, EVC, SEMA3D, SLC25A2, SNORD36C, NSG2, TTLL11, BLOC1S2, NAPG, SLC1A1, ODR4, TRAPPC9,
DNAAF9, RB1CC1, TAF1, RAN, DENND4A, RNF213, MAPK8, RNF32, PSMG3, NSRP1, PPP2R3A, PIPOX, DCUN1D2, BIRC6, SRP54, ZXDC, ABCA6, UBE2U, KPTN, USP9X, RPS3AP5, VWA5A, MAP3K7CL, PNPLA6, TKT,
PHTF2, SMARCA1, NAT1, GBP6, DAPL1, P2RX1, GSDME, GPR35, SNX12, ADHFE1, SELENOK, STEAP1, DCPH1, C6orf62, PLAGL1, CDK20, SLC25A40, POLH, MACF1, UBXN6, DOCK8, MINDY4, ATAD3C, LOC643441, HMBS,
PEX19, COL21A1, HAO2, PDZD2, DCUN1D4, TTC6, DAZ2, HLCS, PHTF1, PIH1D2, POC5, POLL, NDUFB6, PIR, LUC7L3, RPS27L, CHIA, PHF21A, KANK1, VPS29, IQCF3, BRPF3, ECHDC2, ACOX1, ASPRV1,
DPEP2, SLC17A2, QRICH1, BRCC3, AHCTF1, SLC25A26, PCBD1, SPATA4, INTS11, AKIP1, SFT2D3, MCM9, HSD11B1L, KRT42P, NICN1, SYNE1, STEAP1B, STRA13, TMC2, TMEM135, KYAT1, DCTN4, C10orf53, SYNE3, FRMD3,
PNKP, SDHAF1, EPRS1, KLHL8, CFAP61, CILK1, TH, PCDH11X, GOSR1, CKS1B, CAP2, RASSF9, DCPS, PEX11G, IL36B, PSAT1, ANP32B, FOCAD, TMC3, SLC5A9, NAV1, ATP9A, RABL6, SNHG5, ZNF133,
LMF1, GLT8D1, SLC1A3, SETSIP, CLCN1, NECAP2, CNTNAP2, CDH22, RPL32, DMXL2, VPS53, CEP97, RPL23AP42, KCNE2, NCAPG, CIP2A, BIVM, YME1L1, YIF1B, EPDR1, ANTXR1, SLC26A3, VMA22, RGL3, NOL10,
TRPV1, ELP4, CD207, REXO6P, COL6A6, UBE2L6, RNF175, CLEC12B, TMEM259, PHKB, YIPF4, ARL6IP5, INO80, MUM1, SCLY, IFT43, ADAM17, CLPTM1, SMS, NPHP1, METTL2B, DDX12P, WASHC1, MAEA, RPSAP55,
TCOF1, UBE2D1, EEF1A1P11, TMEM31, RAB34, SEPTIN5, UBE2D4, GSDMA, MYO3B, HEPACAM, PTGR3, HS1BP3, LARP1B, AKR1C2, EEF1A1P5, TTLL9, PSMD2, RPS28, CFAP58, VPS52, RGMB-AS1, CMBL, CLCA4, AGBL4, DBR1,
ADGRE4P, YWHAG, SPATA31D4, METTL24, ANO5, SACS, FAM120A, GGTA1P, VCP, CDYL, LOC649330, AP2M1, PRMT5, NAALAD2, CCHCR1, ATP8B4, CIBAR1-DT, SEC61A1, KLHL24, PRDX2, C11orf42, ARNT2, SMCO3, TRPT1, FAM135A,
MTFP1, VPS50, TMEM68, EPHA10, ANKLE2, WWC2, SLC25A13, ANKRD34C, PSMA7, FPGS, GUSBP3, SLC12A6, MKS1, HAO1, NCLN, PROSER1, RBM33, NQO2, COPS6, COG1, EFCAB12, GATM, CCDC66, MAP4K5, SLC25A46,
WWOX, PTRHD1, HSD17B10, MAML2, LYST, NUP210P1, TRPM1, SH3RF1, NAA16, RPL15P11, EBF2, GOLGA5, ZYG11A, NOB1, RPS15A, ENKD1, MCTP2, ABCA13, CASP8AP2, FNIP1, TPRN, GCN1, SAP30, TFEC, RIIAD1,
SLC25A53, GBE1, DYNLT1, RPA3, RBM47, CNOT9, ACSL1, INPP4A, ZNF644, CENPM, ABCD3, TMEM263, PAN3, EMC6, OSGEPL1, HELB, NATD1, TNS3, PRELP, SLC25A21, PROB1, CASS4, SMG7, ARHGAP42, UBE2K,
PACRG, SIPA1L3, LSMEM1, STOML2, STK39, NAGK, ONECUT2, ACOT8, NUP54, LINC01465, FHIP2A, HSPBAP1, LOC440910, ATM, GCC1, NUDT22, KIF18B, ARL4C, RSU1, SNX5, SLC3A1, TRPM8, DAZ4, PECR, MB21D2,
TBCD, ANKRD36, BBS7, MFSD2B, APRT, RRN3, RPS4Y1, RNASEH2A, NUP42, RLIG1, MEN1, MMP17, LGI2, SYNJ2, HECTD2, UCP1, KLF8, SLC35G2, CCNYL1, IFITM5, CASP12, RCAN1, SLC12A2, AOC1, CUTA,
CPNE5, SLC25A17, GYPB, MOSPD3, SGCB, NFYC, EIF1, UXT, LINC00260, CSN1S2AP, RBM23, MTMR14, LINC00869, BAAT, BAZ1A, EBF3, AURKC, POLR1C, ANKRD27, CAP1, DYNC1LI2, PSMD11, ROPN1L, HACL2, PTPN20,
ASAH2, RPS16P1, MED25, SLC25A38P1, NAXE, GDPGP1, CCDC138, MAGEB6B, CHST3, PRPS2, LOC647323, RPSAP12, SGCZ, PRDX4, CXorf38, DMKN, MAPK3, INTS15, ATP11A, DBI, PLEKHA5, KIAA1549, PMS1, PDS5A, MIEF1,
FIG4, TTN, TGS1, RPS6, XTBD1, PANX2, PEX11B, NHS, ALDH1A2, TKFC, SPATA31J1, MPP2, TRPM3, TFDP2, FAM9C, GPR107, MED17, PFN1P6, SLC35D2, DCP1B, GNB1, NIPBL, LSM14B, RPS2P12, UBE2J2,
INVS, ACSM6, ISCA1P1, ECPAS, ITGA6, UTP14A, ACOT2, RAD9A, MPP4, MMAA, UBE4A, PHYHD1, LRCH3, TBC1D31, KIAA1549L, ABTB3, BCL7C, LRP10, SLC27A6, ANO10, MTCH2, GGCX, DISP3, XPO7, HYI,
FDX1, CKAP2, LOC643496, IPO5, CDC16, PKP3, NGDN, PIEZO2, MAT1A, LCP2, SYT7, MARCHF6, LIN9, XPOT, TJP3, PCLO, HSD17B4, RPL10P8, CNP, CEP131, FNTA, TXNRD1, TMEM86B, TAPT1, MATR3,
BLOC1S1, TPM1, SLC25A47, ATP8B1, DHRS9, PRRT1, KIFAP3, SDAD1, ARL5C, DPP3, NAA25, VPS13B, CCDC78, TIAL1, PANK1, CAPN3, PRR16, INIP, TMEM192, PNRC1, LOC131055, TYW2, LRRC10, OTOL1, LRRC40,
CPT1B, WDR1, CCDC190, PCED1A, GKAP1, EEF1A1, STEAP4, CAPN2, EIF1B, ACOT6, UBE2O, STAG3L3, PDCD6, CASP9, ZNF468, YIPF5, NXPE3, ARMC12, ADPGK, WASH6P, FAM161A, ABCA5, CDC73, KY, GGPS1,
NCK2, HSD17B12, GLTP, BPNT1, IFT70B, RNF26, UBXN11, HEATR5A, COL27A1, UBL5, CCDC112, TKTL2, RPL37A, RAB25, CENPO, FLJ39080, PPP1R16B, ACTR3C, STEAP2, ABCA9, ACOT4, CRYL1, PDE6G, ARMCX5, ZC3H7A,
CCDC146, CFAP97D1, TPR, SMG8, PNPLA1, CUX1, E2F3, MYBL1, DYNC2LI1, RAD51D, MRI1, NTAN1, SLC51A, CCDC88B, DHX33, VMP1, DTD1, LYRM4, FRMD6, FAM234B, TMEM237, MED30, METTL1, SIDT2, TNFAIP8,
SEMA6A, LLGL1, EIF3L, TICAM1, KRT18P8, OTOA, ACTR6, IBTK, SLC25A5, LRRCC1, HP1BP3, ERI3, HIF1AN, SLCO1B3, CENPL, RNF130, IMPDH1, MAP1S, RARG, GALE, TRMT2B, NPL, MRPL35, TSG1, CCT6A,
KLHL30, SPATA16, TMED4, FOXP2, AKAP14, AP2A2, SLC35A1, STX18, DAPK2, KMT5C, ABCA8, NRF1, TMEM230, UBN2, MRPS23, SEPTIN7P2, ATP11C, SERP2, VMA12, RIOX2, SFI1, SON, MBIP, YY1AP1, RGPD4,
RPL7A, SCNM1, FNDC11, LAMTOR3, MTM1, UBE2V1, LAMA1, GSTK1, MPV17L2, KCNT2, CUX2, RSPH9, SURF4, FAM47C, NUDCD3, CIBAR1, NCBP1, MYRF, ERICH6B, TCEANC2, PRUNE1, ABRACL, SACK1C, SNX3, LUZP2,
USP24, WASH5P, DPH1, ARRDC5, UPP1, LIPN, C20orf96, BBS2, KITLG, CISD2, GUSBP4, HPGD, NLRX1, CACNA1A, LOC648570, URM1, TXNDC8, LOC151760, PRXL2B, LOC647208, METTL25, PEX3, GOLGB1, DNAJC13, NFS1,
PPM1L, KCNA1, AGR2, CWF19L1, SREK1, TMC5, CARNS1, NAV3, STPG2, TMUB2, ADISSP, ZC3H12C, CD28, DOCK9, NUDCD1, ASMT, C10orf90, ADIRF, PHYH, MED19, KCNQ5, MCF2L, SNAP91, STRIP2, HNRNPA1L3,
HEATR5B, FASTKD1, RMP64, MPDU1, MAN1A2, EEF1A1P12, ALKBH5, ARK2C, BTK, ACSL5, DDX27, LACRT, POMGNT2, TBC1D20, DTNBP1, CFAP46, NDC1, SLC35A2, ATAT1, OSGIN1, ABCD4, KLHL29, NOXRED1, ATP8B2, TMEM132B,
CD209, ALKBH1, ACACA, HNRNPA3P6, CAPN11, TAF2, SEC16A, MORN1, ABCD1, MACO1, DCDC2, MISP, NPAT, IVL, TFDP1, POLE, PGPEP1L, ANKRD17, CIZ1, DOP1A, ATL2, TOMM22, SLC25A41, DNAAF4, CEP44,
DGLUCY, ECI1, PTP4A3, NKX1-1, EMC9, RELL1, TBP, UBE2G2, LOC647481, CYFIP1, UBE2DNL, APMAP, HSPA12A, WRNIP1, PANX1, SULT1A4, DENND1B, ATF4P3, CUL4A, EEF1AKMT3, PDXDC1, WDR62, GET4, NTMT2, TM2D1,
PGD, TPD52L2, KAAG1, CAMSAP3, UBE2W, LRRC49, PRMT2, PYCR1, MMP24, RPSAP20, MAPKAP1, METTL16, ONECUT3, KIZ, BICRAL, FIRRM, CEP43, HDHD2, CACNA2D3, DGKH, PCNX2, FIGLA, MSL3, ECI2, ARAP3,
SULT1A1, SLC25A45, MDH2, INTS7, IL5RA, WDCP, AKR1D1, SNX18, SLC25A52, EEA1, MAST4, CS, VIRMA, WWC1, RPL10P12, RPL6, RGCC, DCTN1, HYKK, ARAP2, MGST3, FAABTP, TRPM2, SEL1L, URB1,
PPP4R3A, ARHGAP1, PLXDC2, RAPGEF5, PRKD1, SND1, ADCY8, IRGM, CPLANE1, CCNB1, SP2, ERVFRD-1, AVL9, RNF5, TADA1, PDPK2P, SCP2D1, KANSL1, TMEM255B, PRXL2C, MRPS6, AGPS, RPS19BP1, PHAF1, NFASC,
F8A2, DNAH11, PRMT1, EDF1, PADI1, METTL2A, RPS15AP11, HDAC11, UBE2A, POU5F1, FSCN2, TRPV4, THG1L, DDX59, CACNA1H, PEX12, MAPK15, NSL1, TMEM183BP, OSGIN2, GCLM, KLF9, DCDC2B, SMG5, CCDC177,
DDIAS, ACOD1, EFR3A, PTK2B, RPGRIP1, CC2D1A, RSBN1, ZNF618, DOCK10, MRPL22, KATNA1, SH2D7, TRAPPC2L, CARF, RBM24, CACNA1E, ARF4, DOCK5, ARHGAP27P1, PPP2R2D, SPIN2B, RNF114, XPO4, LIME1, CBARP,
EMD, FUT8, RPL21P76, PRPF39, CSNK1G1, NIBAN2, STOX1, GRB14, HSD11B1, ANO1, CTAGE6, TENM1, IKBIP, EIF2B5, SMIM10, HERPUD2, TNRC18P2, RBMX2, PRH1, PPP1R8, SPC24, UBE2J1, CTNND2, NCMAP, ESCO2,
PLD5, IFFO1, LVRN, PPME1, ACBD5, FAM110C, PRMT9, MUC6, ACTR10, AMZ2, FNDC3A, RTP5, LINC01501, CCNL2, HNF1A, SLX4IP, SLC25A31, PXMP2, SLC25A6, GRK1, CAT, LYRM7, WAPL, EIF2D, TMEM100,
POMK, TP73, P4HTM, POMGNT1, CCNQ, SLC25A42, GARIN1A, SLC25A29, BANK1, FAM194C, LOC389405, PRKAB1, TWNK, SMCO4, MISO1, CCT6A2P, UCP3, TENT5B, INTS4, BLTP1, UBE2D2, GMPR, SLC26A5, C1orf54, NUDT7,
SYF2, IPPK, YIPF7, GASK1A, GLYR1, RNF41, SH3YL1, RTN3, TNFSF11, XKR6, TMC4, SH3RF2, SH3BP4, MPV17, UTP25, KRT16, CSTF2T, BBS9, RICTOR, HM13, RABGGTB, VEPH1, STXBP5, KPNA7, SORBS3,
DENND10P1, CRYBB1, VWA3B, LOC644058, ASCC3, ZNF436, LGALS8, NXPE1, PKD2L1, UBE2F, SDCBP, GAK, MED13, ABCC10, DRC7, TSTD2, RPL35, RALGPS2, MYL1, SCP2, IFIT1, SEPTIN4, CAND1, ALPL, DECR2,
MRPL30, PTPRF, GLOD4, TTL, RPL13AP20, NDC80, CHDH, SPAG6, EIF5, NEMF, GET1, SEC24B, DEMA1, INPP5A, ALG9, ACSL6, IFRD1, AACS, RPL18AP16, CASKIN1, RANGAP1, CGGBP1, GORAB, SLIRP-OT1, CT55,
DNA2, COL9A2, TDRD10, ABCF2, TMEM255A, ACBD7, MIR924HG, TMBIM6, SRPK3, EPS15, HYCC2, NIP7, GPN2, RHBDL2, ACYP1, IPO4, TPTE2, ADNP, BRF2, SOWAHB, CAPN10, TPRKB, MGA, DCST1, DIP2B,
XKR7, BCAR1, RPL34, TNS1, PSMD7, ASAP3, LOC643513, DHRS3, UNCX, LDHAP3, NDRG4, E2F6, VTA1, TSC22D1, ST7L, RPL27, MED12, DRC8, ATP5MF, NRBF2, RESP18, SOWAHA, RAPGEF2, CNNM3, TPTE,
YIF1A, CAMKMT, MROH8, SBDS, EIF4G1, MAB21L2, SMPD4, PBLD, CATSPERB, PGM5, RPL23AP64, LINC00632, CMTM1, KHDC3L, BMS1P9, ATF2, C2orf42, RPS2P8, GOLGA7, SPATA24, MEOX1, RHOT1, SCGN, PCBD2, KCNK2,
HSPA14, CAV1, FASTKD3, POU5F1B, VPS13A, ABHD17AP1, CHTF8, EHHADH, RPS10P29, SERPING1, IFT70A, PEX14, DCAF13, EDRF1, CCDC40, OFD1, SEC23B, ATP2C1, TATDN1, FBLL1, AEBP2, GRHL1, AGO2, UBE2G1, CALY,
ZNF568, KCNT1, STK4, PPDPFL, ERGIC1, G6PC2, POT1, SYCP2L, EFHC1, TYW5, INTS1, SPIN2A, RALGAPA1, ECH1, NFATC2IP, CDK1, AGTPBP1, HIGD1A, DTX3L, FERMT1, EBLN1, C1orf50, ACTR5, SLC25A15, SLC25A39,
WIZ, DENND6A, TMEM184B, MTARC1, CSTF2, ARHGEF37, ARV1, C1orf146, KAZN, WDPCP, LOC646970, TATDN3, SETD6, ABCC12, ABCD2, BBS5, SEPTIN8, METTL22, CIAO3, LOC442064, UBE2NL, CDHR5, PGBD2, SLC25A4, UBP1,
CDC50A, USP45, PDE4A, RPS25P6, PGS1, EIF3B, PLK1, DAZ3, C2orf78, CLCNKB, SLC25A3, UBE2QL1, RPL7AP66, GSTT1, RPS25, LOC340113, DTYMK, DESI1, NOL6, MPP3, SH2D4B, DIS3L2, MIA3, DNAJC15, ERICH3,
AKR1C4, EPG5, TANGO2, MED21, AMDHD2, SUN5, PPP4R4, CCDC14, TPP2, PPP4R1L, SLC33A1, TSC22D2, RPP30, GMPPA, NRIP1, EPC1, PARVB, MSL2, PEX11A, KANK3, PPCS, BTBD1, KCTD20, HOMER3, PLEC,
POLK, DHRSX, CC2D2A, ZNF541, KLRF1, FERD3L, CENPN, LMBR1, ARRB1, SLA, PBDC1, ASPG, HACL1, ACADVL, MINDY3, WDR11, PARP6, ANO4, ATXN7, IPO11, SGPP2, GIGYF1, ZNF611, ILRUN, SPEF1,
NOLC1, DPH5, SLC25A28, SMTN, DPP10, XRRA1, PDC, HEPACAM2, NCAPG2, ANKS1B, RPSAP48, RPL35P5, RUBCN, PRB3, ALG3, ATP6AP2, CRYZ, DPYSL5, TXNDC9, RPL35P1, STK31, SAT1, USB1, DDX55, FAM90A18,
DNAH7, RFX7, KCNH2, GATD3, PALS1, ZNG1F, SLC36A2, TRPM5, MED27, MAP4K4, APOBEC3G, PACS1, INO80D, DDX60, CLASP1, SEPTIN9, ST3GAL5, NUAK1, SLC27A2, JAKMIP3, LRRC74A, CTAGE15, C18orf54, APOL1, TEX14,
UVRAG, TKTL1, ERCC4, GIN1, KIF24, GGN, C1orf162, SDR9C7, ANO6, FAM177A1, NRAS, EMC1, CHST9, ACAA1, AKIRIN2, NFKBIZ, FAM193A, CACNA2D1, ACAT2, SEL1L3, RNF145, LOC440434, BLTP2, NDRG2, DNPEP,
CENPP, TANGO6, SLC27A4, RBIS, RPL23AP25, ESYT2, PHEX, THUMPD1, STK40, FBXO21, NCKAP1L, SLC4A5, C1orf226, ALAS2, AQP9, CRYBG2, ACSM3, SLC2A13, PDZD9, UGT2B28, RPL27P8, NCOR2, WASH3P, RPL13AP7, STRN3,
EML4, ASXL3, ROGDI, TOP3B, IFT56, MGARP, SERPINB13, VPS33B, IKBKG, TPK1, NCSTN, UTP4, ENTPD6, BCCIP, MRAP, ZBTB47, OAS1, LOC402269, ASXL2, LDLRAD4, ABCC3, SEPSECS, PTCD2, ECT2, POM121L10P,
TAF1A, DYM, PIP5K1B, CRTC3, USP6NL, COG5, DHRS4, PYCR3, LLGL2, HUWE1, CAPZB, APBB2, METTL26, LENG1, SRPK1, SDR42E1, ADPRH, MARCHF9, SPO11, HEBP2, ALDH7A1, RANBP17, IFT57, RPTN, OTULINL,
CCDC71, RGL2, ASTE1, UCKL1, ITGAD, USP15, NAE1, FAM221A, SLC30A6, DLX2, FLNA, LY6G5C, HEATR1, TXNRD2, ZNF365, SLC27A5, TRIM71, C8orf58, RPS2P40, MYL6B, FAM91A1, SPATC1L, CTNNB1, UNC13B, RNASEH2B,
RPL7AP30, DIXDC1, PRB2, PRRG3, UCP2, CPNE8, CFAP47, EFS, DST, RADX, MDH1, COPS8, SMIM19, ITCH, EHMT2, FBXO32, AHNAK, IQCE, JAM2, CELF2, PDE4D, SPATA31D3, TFIP11, ANP32A, SRSF1,
ERGIC2, PRDX5, CFAP300, DUX3, HVCN1, SACK1H, AHCY, PRKAB2, ANP32CP, DNAAF5, LRRC20, NR2C2AP, FAM27E2, FRMD4B, ATP10D, DRC5, KIAA0319L, SNAPC5, AKAP17A, RIGI, CHPF, SLC25A23, GGT4P, ARMC1, PTPRQ,
HNRNPA1P7, PPP4R3B, YBEY, QSER1, ZUP1, ACOT9, CENPW, SEPTIN6, KCNQ4, CELF4, LRRC8E, LOC644265, GTF3C4, TMEM120A, FOXK2, EFR3B, TYMS, MED31, TSHZ1, RANBP6, ITGAX, UFM1, SYN2, ATP13A1, IL17RE,
C2CD2L, TMPRSS4, SPTBN2, RAD51C, SH3D19, IFI44, MED12L, EFCAB3, ARID2, RFX3, STX16, ANKRD55, TRAF3IP2, THADA, CSNK2A3, RNF185, SEC31A, ARAFP2, NUDT9, ABCF1, PSMD5, SLC30A5, CNTD1, SMCO4P1, TDRD6,
XYLT1, TDRD7, BCKDHB, S100A16, CCDC88C, FAM9A, WNK4, PLD1, UEVLD, FYRD1, GSAP, NEK1, IFI27L1, RPL21P93, PYGL, PSMF1, OSCP1, DEPDC5, POU2F1, UBE2D3, VRK2, CCT8L1P, COBLL1, MAN1C1, HDAC8,
CRYBA1, RPS21, SYPL2, PPM1B, ARHGAP23, LARGE2, LOC442382, RNFT2, PCGF6, BUD13, RPL18P4, PNPLA8, CERCAM, EIF3J, AMPD2, SEL1L2, ERVW-1, MPP7, ASB4, ADI1, DSCC1, AP3S2, SERPINA3, PRRC2B, NLGN4Y,
PRB1, NUP160, PRPF8, MRTFB, C19orf47, MED22, MYL3, SYN1, PMVK, THEMIS2, NFRKB, RAD51B, DHPS, RPL7P46, PTBP3, TEX10, TJP1, CRYBG3, HHIPL2, FAR1, L3MBTL4, MAP3K6, RNPEP, C2orf15, KIRREL1,
CCDC54, CCDC15, MED14, GALNTL6, SLC25A34, MRPL16, TNPO3, MTCH1, SUGCT, DNAH5, EGLN1, CARMIL1, CCDC120, PTAR1, EML5, XKR4, PPIH, LRRC43, RPS18P9, NT5E, SDC3, RALY, RPS15AP25, SPIN4, RPE,
SPATA20, MANEA, ELF2P4, LOC653155, HEATR6, IP6K2, HSDL1, ATG12, SEM1, CNTNAP3B, PEX10, CCDC81, GDI2, CRYBB2, DNAJC16, TRIM56, PLCD4, FLJ46875, DCST2, UBE2B, MYCBP2, SLC25A19, ACOX2, PCDHGC4, GPBP1,
PRR11, MDH1B, ATP8B3, PLIN1, TCF7, TRO, ANK1, TMOD2, MAP3K2, LRRC57, SLC25A44, TALDO1, SLC41A2, HDDC3, SLAIN2, USF3, ARPC3, PIGG, MZT2A, TOR1AIP1, C11orf65, WAC, HYDIN, VCPKMT, FBRS,
APTX, XIRP1, RFC3, SPATA18, HDAC7, PGBD4, DACH1, STKLD1, PRH2, TRPV2, MVB12A, EFHC2, CABP1, REEP5, DNMT1, POP4, XBP1, PNPLA10P, ADCY2, PARP15, CENPT, ALDH3B1, TMEM128, UBE2I, SACK1A,
OAS3, TAF4B, MATCAP1, ATL3, TYRP1, L3HYPDH, MLPH, SUPT16H, ECE1, RPS15AP17, CSPP1, FAM171B, SNX21, C21orf58, MRO, SRPRB, PABIR3, ZNF527, CHAF1A, FRMD4A, ITGA3, KCTD18, SHCBP1L, ELMO2, SHC3,
SEC61A2, RBM43, DAZL, TMEM106C, TMEM41B, PRTG, GSS, PLIN2, UGGT1, SMIM21, MED15, PLAC9, MYOF, CBR1, HNRNPA1P12, GAREM1, PKD2L2, BLTP3A, RTRAF, RPH3AL, ALLC, TPRG1L, PPP4R1, SLC26A6, CRBN,
MXD4, XPNPEP1, ADD1, KCTD3, MCOLN2, CACNA1D, DCUN1D1, STK11IP, NBEAL1, RRAGC, CFAP299, DHRS7B, TBC1D19, PSMB1, EXOSC3, SLC25A51, RWDD4, SNF8, STAMBP, ACOX3, TOP6BL, ANKRD61, YIPF1, RAB35, SLC25A1,
CAMTA1, ABHD12, ALPK1, CREB3L1, DHRS11, HPS6, RALGDS, FREM1, RELCH, MON1A, RNASEH2C, TSPAN32, RPS3AP20, CNOT1, NCKAP1, NAA50, PJVK, C5orf22, UTP18, TMBIM4, PIWIL4, H2AZ2, TBC1D8, SLC25A22, ZDHHC11,
EXOG, NLRC3, STAP2, ILKAP, PLBD1, GGTLC2, LRRN3, RPS2P20, KIF13A, KDM4B, ASPH, CHAC1, RPL32P36, LRRIQ3, HJV, ATP8A2, SCAI, PPP2R3C, CEP78, PGM3, COLGALT1, ATXN10, SNRPG, PEX2, G6PD,
RPL13AP6, CFAP276, MEIS3, AMOTL2, RBBP9, GZMB, ABCB11, RHPN2, CNOT10, TRIT1, LRRC71, NDUFA11, HPS1, CEP170B, MSH3, RALGAPB, LY9, PQBP1, VPS13C, INO80E, GTF2H2B, TRIP13, RASAL2, SHOC2, RNF150,
SCOC, CEMIP2, UNC13C, CDX1, TSGA10IP, INPP5B, AIRIM, WDFY4, NRSN1, CMAS, ZC2HC1C, QRICH2, NHSL1, SAMD12, INTS6L, SIMC1, RPL6P19, BEND5, RPLP2P3, UBE2V2, FAT3, RBM38, NECAP1, EYA2, VANGL2,
POFUT2, IFT27, TUBBP5, ANAPC1, HID1, GH1, CMTM5, TSC1, DNMT3A, WDR43, SMIM5, LAPTM4B, TMEM79, LOC650024, IQUB, PSPHP1, FAM114A1, TENM3, CCNK, SLC25A12, ANP32E, APOM, SHROOM3, AP5Z1, PABPC1,
CHN1, CATSPER2, TNNI3K, ATP8A1, MPZL1, ANKRD20A18P, PRELID2, ABCF3, DCTN3, HSD17B8, METTL25B, ARL6IP1, CNRIP1, PFKP, LCMT2, SRRM2, MED26, NABP1, C11orf68, SPATA2L, CCNE1, WDR82P1, NAALADL2, GARNL3, LRRC27,
SAXO4, TMEM243, PARPBP, SKOR2
